PD218661
Homo sapiens, Probes & Drugs

Targets (14):
- ALDH1A1 (aldehyde dehydrogenase 1 family member A1): biochemical pActivity 4.7
- ATM (ATM serine/threonine kinase): biochemical pActivity 5.5
- CASP1 (caspase 1): biochemical pActivity 4.6
- DNAB: biochemical pActivity 5.0
- FBXO3 (F-box protein 3): biochemical pActivity 5.65
- FFP: biochemical pActivity 4.35
- HSD17B10 (hydroxysteroid 17-beta dehydrogenase 10): biochemical pActivity 4.5
- HTT (huntingtin): biochemical pActivity 4.45
- KDM4E (lysine demethylase 4E): biochemical pActivity 5.8
- MAPT (microtubule associated protein tau): biochemical pActivity 5.18
- RAD51 (RAD51 recombinase): biochemical pActivity 5.22
- SMN1 (survival of motor neuron 1, telomeric): biochemical pActivity 6.45
- TP53 (tumor protein p53): biochemical pActivity 5.0
- TSHR (thyroid stimulating hormone receptor): biochemical pActivity 5.2
